Disease: Psychological pseudocyesis
Species: Homo sapiens
Database: DisGeNET, all sources
UMLS: C0033831
Class: Mental or Behavioral Dysfunction

Score below 0.1, mostly text-mined (12):
- PRL (prolactin)
- BCHE (butyrylcholinesterase)
- FAAH (fatty acid amide hydrolase)
- FOXO1 (forkhead box O1)
- LEP (leptin)
- SMAD3 (SMAD family member 3)
- MAOA (monoamine oxidase A)
- PGF (placental growth factor)
- TGFB1 (transforming growth factor beta 1)
- PDCD4 (programmed cell death 4)
- KISS1R (KISS1 receptor)
- C9orf72 (C9orf72-SMCR8 complex subunit)
